# negative regulation of ubiquitin protein ligase activity (GO:1904667)

Organism: Mus musculus
Source: miEAA, GO Annotations indirect mature

microRNAs (5):
mmu-miR-3087-3p, mmu-miR-3470b, mmu-miR-484, mmu-miR-5123, mmu-miR-615-5p
